CUMENE HYDROPEROXIDE
Homo sapiens, DSigDB

Evidence: PubChem bioassay activity

Targets (3):
- ESR1 (estrogen receptor 1): Potency 12.5893 uM
- ALOX15 (arachidonate 15-lipoxygenase): Potency 0.1259 uM
- HSPB1 (heat shock protein family B (small) member 1): Ratio Potency (uM) 59.3239 uM
